trans-4-hydroxy-L-proline catabolic process
Macaca mulatta, Gene Ontology annotations

The chemical reactions and pathways resulting in the breakdown of trans-4-hydroxy-L-proline.

Identifier: GO:0019470
Synonyms: 4-hydroxyproline breakdown; 4-hydroxyproline catabolism; 4-hydroxyproline degradation
Parent terms: is a amino acid catabolic process; is a modified amino acid catabolic process; is a non-proteinogenic amino acid catabolic process
Aspect: biological process
Evidence codes: IEA electronic annotation

Genes annotated directly (2):
- PRODH2 (proline dehydrogenase 2): involved in, IEA
- HOGA1 (4-hydroxy-2-oxoglutarate aldolase 1): involved in, IEA
